Organism: Rattus norvegicus
Source: Reactome, Enrichment Map gene sets
Note: members projected from human orthologs

Genes (1):
- Alox12 (arachidonate 12-lipoxygenase, 12S type)

Pathway: Synthesis of Hepoxilins (HX) and Trioxilins (TrX)
Identifier: 10186145
